Organism: Homo sapiens
Source: Harmonizome dataset DISEASES Text-mining Gene-Disease Association Evidence Scores
Set type: disease
Association: gene-disease associations from automated text-mining of biomedical literature
Measurement: association by text-mining

Genes (16):
- PTGER4 (prostaglandin E receptor 4)
- CALB2 (calbindin 2)
- FUT4 (fucosyltransferase 4)
- THBD (thrombomodulin)
- PHYH (phytanoyl-CoA 2-hydroxylase)
- KRT5 (keratin 5)
- PIP (prolactin induced protein)
- KRT7 (keratin 7)
- CD86 (CD86 molecule)
- WT1 (WT1 transcription factor)
- S100A9 (S100 calcium binding protein A9)
- CDH1 (cadherin 1)
- KDR (kinase insert domain receptor)
- KRT20 (keratin 20)
- SYP (synaptophysin)
- CD5 (CD5 molecule)

Set: malignant epithelial mesothelioma
